GO term: pericentric heterochromatin formation
Species: Candidozyma auris
Database: Gene Ontology annotations
Description: The compaction of chromatin located adjacent to the CENP-A rich centromere 'central core' and characterized by methylation of histone H3K9, into heterochromatin, resulting in the repression of transcription at pericentric DNA.
Identifier: GO:0031508
Synonyms: centromere chromatin silencing; centromeric heterochromatin biosynthesis; centromeric heterochromatin formation; centromeric silencing; chromatin silencing at centromere; heterochromatic silencing at centromere
Parent terms: is a constitutive heterochromatin formation
Aspect: biological process
Evidence codes: IEA electronic annotation

Genes annotated directly: acts upstream of or within, IEA (4):
- B9J08_003426
- B9J08_001173
- B9J08_002059
- RTT109 (H3 histone acetyltransferase RTT109)
